Curated Gene Ontology annotations of one organism
Evidence codes: IMP mutant phenotype

viral scaffold (cellular component, GO:0046806)
- gp46 (Capsid assembly scaffolding protein): part of, IMP PMID:22980502

Organism: Dubowvirus dv80alpha
